UTP-monosaccharide-1-phosphate uridylyltransferase activity
Arabidopsis thaliana, Gene Ontology annotations

Catalysis of the reaction: UTP + a monosaccharide 1-phosphate = diphosphate + UDP-monosaccharide.

Identifier: GO:0051748
Synonyms: UDP-monosaccharide diphosphorylase activity; UDP-monosaccharide pyrophosphorylase activity
Parent terms: is a uridylyltransferase activity
Child terms with annotated genes: UTP:glucose-1-phosphate uridylyltransferase activity (5); UTP:arabinose-1-phosphate uridylyltransferase activity (1); UTP:galactose-1-phosphate uridylyltransferase activity (1); UTP:xylose-1-phosphate uridylyltransferase activity (1)
Aspect: molecular function
Evidence codes: IEA electronic annotation; ISS sequence or structural similarity

Genes annotated directly (1):
- USP (UDP-sugar pyrophosphorylase): enables, IEA; ISS PMID:15326166

Further genes annotated to more specific terms (4):
GlcNAc1pUT2, UGP1, UGP2, UGP3
